Organism: Mus musculus
Source: Gene Ontology annotations
Aspect: biological process
Further genes annotated only to more specific terms: 310
Evidence codes: IDA direct assay; IEA electronic annotation; IMP mutant phenotype; ISO sequence orthology; ISS sequence or structural similarity

Genes annotated directly (9):
- Ahi1 (Abelson helper integration site 1): involved in, IDA PMID:18936234
- Gh: involved in, ISO; IEA
- Ghrl (ghrelin): involved in, ISO
- Ghsr: involved in, ISO; IEA
- Igf1: involved in, IEA
- Ppm1f (protein phosphatase 1F (PP2C domain containing)): involved in, ISS; IEA; ISO
- Tfcp2l1 (transcription factor CP2-like 1): acts upstream of or within, IMP PMID:17079272
- Wfs1 (wolframin ER transmembrane glycoprotein): involved in, IMP PMID:19293327
- Zpr1 (ZPR1 zinc finger): involved in, IMP PMID:22422766

GO term: positive regulation of growth
Any process that activates or increases the rate or extent of growth, the increase in size or mass of all or part of an organism.
Identifier: GO:0045927
Synonyms: up regulation of growth; up-regulation of growth; upregulation of growth
Parent terms: is a regulation of growth; is a positive regulation of biological process
Regulates: positively regulates growth
Child terms with annotated genes: positive regulation of cell growth (203); positive regulation of growth rate (4); positive regulation of developmental growth (227)
